induction of positive chemotaxis (GO:0050930)
Danio rerio, FishEnrichr library GO Biological Process 2018

Set type: genes annotated to a Gene Ontology biological process

Genes (11):
- cxcl12a (C-X-C motif chemokine ligand 12a)
- cxcl12b (C-X-C motif chemokine ligand 12b)
- cxcr4b (C-X-C motif chemokine receptor 4b)
- pgfb (placental growth factor b)
- tdgf1 (teratocarcinoma-derived growth factor 1)
- vegfaa (vascular endothelial growth factor Aa)
- vegfab (vascular endothelial growth factor Ab)
- vegfba (vascular endothelial growth factor Ba)
- vegfbb (vascular endothelial growth factor Bb)
- vegfc (vascular endothelial growth factor c)
- vegfd (vascular endothelial growth factor D)
